Organism: Sus scrofa
Source: Gene Ontology annotations
Aspect: biological process
Evidence codes: IBA biological aspect of ancestor; IEA electronic annotation

Genes annotated directly (2):
- ANKS4B (ankyrin repeat and sterile alpha motif domain containing 4B): involved in, IBA; IEA
- USH1C (USH1 protein network component harmonin): involved in, IEA

GO term: protein localization to microvillus
A process in which a protein is transported to, or maintained in, a location within a microvillus.
Identifier: GO:1904106
Synonyms: protein localisation in microvillus; protein localisation to microvillus; protein localization in microvillus
Parent terms: is a protein localization to actin cytoskeleton
